# cell-substrate adhesion

Organism: Macaca mulatta
Source: Gene Ontology annotations
Aspect: biological process
Evidence codes: IBA biological aspect of ancestor; IEA electronic annotation

The attachment of a cell to the underlying substrate via adhesion molecules.

Genes annotated directly (3):
- VWF (von Willebrand factor): involved in, IBA; IEA
- SORBS1 (sorbin and SH3 domain containing 1): involved in, IBA
- SORBS3 (sorbin and SH3 domain containing 3): involved in, IBA

Genes annotated directly: involved in, IEA (15):
ITGB1, ITGA6, ATP1B2, ITGA8, EPHB1, CORO1A, ITGA5, ITGAV, ITGB3, FAT2, SMAD6, ITGA2, CDH11, TEK, FN1

Further genes annotated to more specific terms (104):
- ACTN1 (actinin alpha 1)
- ACTN2 (actinin alpha 2)
- ACTN3 (actinin alpha 3)
- ADAM9 (ADAM metallopeptidase domain 9)
- ADAMTS12 (ADAM metallopeptidase with thrombospondin type 1 motif 12)
- ANGPTL3 (angiopoietin like 3)
- ANTXR1 (ANTXR cell adhesion molecule 1)
- BCAM (basal cell adhesion molecule)
- BCR (BCR activator of RhoGEF and GTPase)
- CCL21 (C-C motif chemokine ligand 21)
- CD34 (CD34 molecule)
- CD63 (CD63 molecule)
- CD96 (CD96 molecule)
- COL3A1 (collagen type III alpha 1 chain)
- CORO2B (coronin 2B)
- CTTN (cortactin)
- DDR1 (discoidin domain receptor tyrosine kinase 1)
- DEFB118 (defensin beta 118)
- EFNA1 (ephrin A1)
- EMILIN1 (elastin microfibril interfacer 1)
- EMP2 (epithelial membrane protein 2)
- EPDR1 (ependymin related 1)
- EPHA1 (EPH receptor A1)
- EPHB3 (EPH receptor B3)
- FER (FER tyrosine kinase)
- FERMT1 (FERM domain containing kindlin 1)
- FERMT2 (FERM domain containing kindlin 2)
- FERMT3 (FERM domain containing kindlin 3)
- FGB (fibrinogen beta chain)
- FGG (fibrinogen gamma chain)
- FRAS1 (Fraser extracellular matrix complex subunit 1)
- FREM1 (FRAS1 related extracellular matrix 1)
- FREM2 (FRAS1 related extracellular matrix 2)
- FREM3 (FRAS1 related extracellular matrix 3)
- HOXD3 (homeobox D3)
- HPSE (heparanase)
- ILK (integrin linked kinase)
- ITGA1 (integrin subunit alpha 1)
- ITGA10 (integrin subunit alpha 10)
- ITGA11 (integrin subunit alpha 11)
- ITGA2B (integrin subunit alpha 2b)
- ITGA3 (integrin subunit alpha 3)
- ITGA4 (integrin subunit alpha 4)
- ITGA7 (integrin subunit alpha 7)
- ITGA9 (integrin subunit alpha 9)
- ITGAD (integrin subunit alpha D)
- ITGAL (integrin subunit alpha L)
- ITGAM (integrin subunit alpha M)
- ITGB2 (integrin subunit beta 2)
- ITGB4 (integrin subunit beta 4)
- ITGB5 (integrin subunit beta 5)
- ITGB6 (integrin subunit beta 6)
- ITGB7 (integrin subunit beta 7)
- ITGBL1 (integrin subunit beta like 1)
- L1CAM (L1 cell adhesion molecule)
- LAMB1 (laminin subunit beta 1)
- LAMB2 (laminin subunit beta 2)
- LAMB3 (laminin subunit beta 3)
- LAMB4 (laminin subunit beta 4)
- LAMC1 (laminin subunit gamma 1)
- LIMS1 (LIM zinc finger domain containing 1)
- MADCAM1 (mucosal vascular addressin cell adhesion molecule 1)
- MEGF11 (multiple EGF like domains 11)
- MEGF9 (multiple EGF like domains 9)
- MKLN1 (muskelin 1)
- MSLN (mesothelin)
- MUC4 (mucin 4, cell surface associated)
- NID1 (nidogen 1)
- NID2 (nidogen 2)
- NTN4 (netrin 4)
- OTOA (otoancorin)
- PARVA (parvin alpha)
- PARVB (parvin beta)
- PARVG (parvin gamma)
- PEAK1 (pseudopodium enriched atypical kinase 1)
- PIP5K1A (phosphatidylinositol-4-phosphate 5-kinase type 1 alpha)
- PLAUR (plasminogen activator, urokinase receptor)
- POPDC1 (popeye domain cAMP effector 1)
- PTPRK (protein tyrosine phosphatase receptor type K)
- PXN (paxillin)
- RAB1A (RAB1A, member RAS oncogene family)
- RADIL (Rap associating with DIL domain)
- RCC2 (regulator of chromosome condensation 2)
- RHOA (ras homolog family member A)
- RHOD (ras homolog family member D)
- RSU1 (Ras suppressor protein 1)
- SNED1 (sushi, nidogen and EGF like domains 1)
- SRC (SRC proto-oncogene, non-receptor tyrosine kinase)
- SRCIN1 (SRC kinase signaling inhibitor 1)
- STRC (stereocilin)
- TAOK2 (TAO kinase 2)
- TBCEL (tubulin folding cofactor E like)
- TECTA (tectorin alpha)
- THSD1 (thrombospondin type 1 domain containing 1)
- THY1 (Thy-1 cell surface antigen)
- TIAM1 (TIAM Rac1 associated GEF 1)
- TNN (tenascin N)
- TSC1 (TSC complex subunit 1)
- TYRO3 (TYRO3 protein tyrosine kinase)
- VCAM1 (vascular cell adhesion molecule 1)
- VTN (vitronectin)
- VWA2 (von Willebrand factor A domain containing 2)
- WHAMM (WASP homolog associated with actin, golgi membranes and microtubules)
- ZYX (zyxin)

Identifier: GO:0031589
Parent terms: is a cell adhesion
Child terms with annotated genes: cell-matrix adhesion (90); substrate adhesion-dependent cell spreading (34)
